capn5
Homo sapiens, Harmonizome dataset GeneRIF Biological Term Annotations

calpain 5. Calpains are calcium-dependent cysteine proteases involved in signal transduction in a variety of cellular processes. A functional calpain protein consists of an invariant small subunit and 1 of a family of large subunits. CAPN5 is one of the large subunits. Unlike some of the calpains, CAPN5 and CAPN6 lack a calmodulin-like domain IV. Because of the significant similarity to Caenorhabditis elegans sex determination gene tra-3, CAPN5 is also called as HTRA3. [provided by RefSeq, Jul 2008] (NCBI Entrez Gene Database, 726)

Set type: biological term
Association: gene-biological term associations from literature-supported statements describing functions of genes
Measurement: association by literature curation

Genes (5):
- PPARG (peroxisome proliferator activated receptor gamma)
- CAPN5 (calpain 5)
- PPARD (peroxisome proliferator activated receptor delta)
- PAK1 (p21 (RAC1) activated kinase 1)
- EMSY (EMSY transcriptional repressor, BRCA2 interacting)
